Organism: Homo sapiens
Source: miEAA, NPInter precursor

microRNAs (1):
- hsa-mir-30c-1

microRNA set: DYNC1LI1
